GO term: threonine aldolase activity
Species: Saccharomyces cerevisiae S288C
Database: Gene Ontology annotations
Description: Catalysis of the reaction: L-threonine = glycine + acetaldehyde.
Identifier: GO:0004793
Synonyms: L-threonine aldolase activity
Parent terms: is a aldehyde-lyase activity
Child terms with annotated genes: L-allo-threonine aldolase activity (1)
Aspect: molecular function
Evidence codes: IDA direct assay; IEA electronic annotation; RCA reviewed computational analysis

Genes annotated directly (1):
- GLY1 (threonine aldolase GLY1): enables, IDA PMID:9163906; IEA; RCA (part of glycine biosynthetic process; occurs in cytosol; has input L-threonine zwitterion; has output acetaldehyde; has output glycine zwitterion); RCA (part of serine family amino acid biosynthetic process; occurs in cytosol; has input L-threonine zwitterion; has output acetaldehyde; has output glycine zwitterion)
